# TG(20:4(8Z,11Z,14Z,17Z)/20:4(8Z,11Z,14Z,17Z)/20:4(8Z,11Z,14Z,17Z))

Organism: Homo sapiens
Source: Harmonizome dataset HMDB Metabolites of Enzymes
Set type: metabolite
Association: protein-metabolite associations by manual literature curation
Measurement: association by literature curation

Genes (34):
PNPLA4, CEL, MTTP, P4HB, CPT2, LIPF, APOA1, APOA4, LIPE, CES1, SLC27A1, APOE, PNLIPRP1, MGLL, LIPG, APOA5, MOGAT3, CPT1A, CETP, APOC3, DGAT1, PNLIP, CPT1B, PLB1, MOGAT1,
DGAT2, MOGAT2, CD36, PNPLA3, LIPA, LIPC, PNLIPRP2, APOB, LPL

Link: http://www.hmdb.ca/metabolites/HMDB55661
